DG(16:1n7/0:0/22:2n6)
Homo sapiens, Harmonizome dataset HMDB Metabolites of Enzymes

Link: http://www.hmdb.ca/metabolites/HMDB56168
Set type: metabolite
Association: protein-metabolite associations by manual literature curation
Measurement: association by literature curation

Genes (108):
AGK AKAP13 ARAF ARHGAP29 ARHGAP45 ARHGEF2 ARHGEF28 AWAT1 AWAT2 BRAF CDC42BPA CDC42BPB CDC42BPG CDIPT CDS1 CDS2 CEL CHPT1 CIT DAGLA DAGLB DEF8 DGAT1 DGAT2 DGAT2L6
DGKA DGKB DGKD DGKE DGKG DGKH DGKI DGKK DGKQ GAL3ST1 GMIP KSR1 KSR2 LIPC LIPE LIPF LIPG LPL MOGAT1 MOGAT2 MOGAT3 MYO9B PCYT1A PGS1 PITPNM1
PLCB1 PLCB2 PLCB3 PLCB4 PLCD1 PLCD3 PLCD4 PLCE1 PLCG1 PLCG2 PLCH1 PLCH2 PLCZ1 PLEKHM1 PLEKHM3 PLPP1 PLPP2 PLPP3 PNLIP PNLIPRP1 PNLIPRP2 PNLIPRP3 PNPLA2 PNPLA3 PNPLA4
PRKCA PRKCB PRKCD PRKCE PRKCG PRKCH PRKCI PRKCQ PRKCZ PRKD1 PRKD2 PRKD3 RAF1 RAPGEF2 RASGRP1 RASGRP2 RASGRP4 RASSF1 ROCK1 ROCK2 SGMS1 SGMS2 SLC27A1 STAC3 TNS2
TRPC3 TRPC6 TRPC7 UNC13A UNC13B UNC13C VAV2 VAV3
